microRNA set: EPCAM
Species: Homo sapiens
Database: miEAA, TransmiR Transcription factors precursor

microRNAs (5):
- hsa-mir-10396a
- hsa-mir-12136
- hsa-mir-3648-2
- hsa-mir-4485
- hsa-mir-663a
